Organism: Xenopus tropicalis
Source: Alliance of Genome Resources disease annotations
Evidence codes: IEA electronic annotation

Associated genes (1):
- mocos (molybdenum cofactor sulfurase): implicated via orthology, IEA based on MOCOS (Hsa), Mocos (Mmu)

Disease: xanthinuria type II
A xanthinuria characterized by deficiency of xanthine dehydrogenase and aldehyde oxidase that has material basis in homozygous or compound heterozygous mutation in the MOCOS gene on chromosome 18q12.
Identifier: DOID:0070453
Synonyms: combined deficiency of xanthine dehydrogenase and aldehyde oxidase; MOCOS-RELATED CONDITION; XAN2; xanthinuria type 2
Parent terms: is a xanthinuria
